Pathway: Cysteine biosynthesis
Species: Rattus norvegicus
Database: PANTHER Pathway, Enrichment Map gene sets
Identifier: P02737
Note: members projected from human orthologs

Genes (1):
- Cbs (cystathionine beta synthase)
